# carnitine transport

Organism: Mus musculus
Source: Gene Ontology annotations
Aspect: biological process
Evidence codes: IDA direct assay; IEA electronic annotation; IMP mutant phenotype; ISO sequence orthology; ISS sequence or structural similarity

The directed movement of carnitine into, out of or within a cell, or between cells, by means of some agent such as a transporter or pore. Carnitine is a compound that participates in the transfer of acyl groups across the inner mitochondrial membrane.

Genes annotated directly (4):
- Slc22a16 (solute carrier family 22 (organic cation transporter), member 16): acts upstream of or within, ISO | involved in, ISO
- Slc22a21 (solute carrier family 22 (organic cation transporter), member 21): acts upstream of or within, IDA PMID:11010964; IDA PMID:12535646 | involved in, ISO
- Slc22a4 (solute carrier family 22 (organic cation transporter), member 4): acts upstream of or within, IDA PMID:11010964; ISO
- Slc22a5 (solute carrier family 22 (organic cation transporter), member 5): acts upstream of or within, IMP (occurs in metanephros) PMID:10087008; IMP (occurs in hepatocyte; occurs in liver) PMID:10498652; IDA PMID:11010964; IMP (occurs in metanephros) PMID:8155735; 3 more | involved in, IEA; ISO

Shown not to apply (1):
- Slc25a29 (solute carrier family 25 (mitochondrial carrier, palmitoylcarnitine transporter), member 29): involved in, ISS

Further genes annotated to more specific terms (4):
- Slc16a9 (solute carrier family 16 (monocarboxylic acid transporters), member 9)
- Slc25a20 (solute carrier family 25 (mitochondrial carnitine/acylcarnitine translocase), member 20)
- Slc22a1 (solute carrier family 22 (organic cation transporter), member 1)
- Slc6a14 (solute carrier family 6 (neurotransmitter transporter), member 14)

Identifier: GO:0015879
Synonyms: vitamin Bt transport
Parent terms: is a amino-acid betaine transport
Child terms with annotated genes: (R)-carnitine transport (4); carnitine transmembrane transport (8)
